utilization of nitrogen source: decreased (L-threonine)
Saccharomyces cerevisiae S288C, Saccharomyces Genome Database phenotype annotations

Parent terms: is a utilization of nitrogen source: decreased

Genes whose perturbation gives this phenotype (1):
- CHA1 (L-serine/L-threonine ammonia-lyase CHA1): null, classical genetics PMID:7042346
